# sphingolipid translocation

Organism: Rattus norvegicus
Source: Gene Ontology annotations
Aspect: biological process
Evidence codes: IEA electronic annotation; ISO sequence orthology

The movement of a sphingolipid molecule from one leaflet of a membrane bilayer to the opposite leaflet.

Genes annotated directly (2):
- Abcc1 (ATP binding cassette subfamily C member 1): involved in, ISO
- Abca1 (ATP binding cassette subfamily A member 1): involved in, IEA

Further genes annotated to more specific terms (3):
- Abcb1b (ATP-binding cassette, sub-family B member 1B)
- Abca2 (ATP binding cassette subfamily A member 2)
- Abcb1a (ATP binding cassette subfamily B member 1A)

Identifier: GO:0099039
Parent terms: is a lipid translocation; is a nitrogen compound transport
Child terms with annotated genes: ceramide translocation (3)
